# Stromal Cell Bone Marrow Human

Organism: Homo sapiens
Source: Enrichr library CellMarker 2024
Set type: marker genes of a cell type
Resource: http://bio-bigdata.hrbmu.edu.cn/CellMarker/

Genes (19):
CD3D, JUNB, CXCL12, NT5E, ANPEP, MCAM, PECAM1, ITGB1, CD34, THY1, ALCAM, CD44, APOE, PTPRC, ITGA1, MME, TAGLN, CEL, NGFR
